GO term: procollagen-proline 4-dioxygenase activity
Species: Rattus norvegicus
Database: Gene Ontology annotations
Description: Catalysis of the reaction: procollagen L-proline + 2-oxoglutarate + O2 = procollagen trans-4-hydroxy-L-proline + succinate + CO2.
Identifier: GO:0004656
Synonyms: procollagen-proline,2-oxoglutarate-4-dioxygenase activity
Parent terms: is a procollagen-proline dioxygenase activity; is a peptidyl-proline 4-dioxygenase activity
Aspect: molecular function
Evidence codes: IBA biological aspect of ancestor; IEA electronic annotation; IMP mutant phenotype; ISO sequence orthology; ISS sequence or structural similarity; TAS traceable author statement

Genes annotated directly (4):
- P4ha3 (prolyl 4-hydroxylase subunit alpha 3): enables, IMP PMID:14500733; IEA; ISS; IBA; 1 more
- P4ha2 (prolyl 4-hydroxylase subunit alpha 2): enables, IEA; IBA; ISO
- P4ha1 (prolyl 4-hydroxylase subunit alpha 1): enables, TAS PMID:11997102; IEA; ISS; IBA; 1 more
- P4hb (prolyl 4-hydroxylase subunit beta): contributes to, IEA; ISO
